Organism: Homo sapiens
Source: Harmonizome dataset HuGE Navigator Gene-Phenotype Associations
Set type: phenotype
Association: gene-phenotype associations by automated GWAS curation
Measurement: genetic association by text-mining

Genes (14):
ANKK1 BDNF DRD2 DRD4 FTO KSR2 LEPR MC4R MCHR1 OPRM1 SIM1 SLC6A4 TAS2R38 TPH2

Gene list: Hyperphagia
A neurological anomaly with gross overeating associated with an abnormally strong desire or need to eat. (Human Phenotype Ontology, HP_0002591)
